Organism: Mus musculus
Source: DIANA-TarBase v9

Targets supported by HITS-CLIP (4):
- Sik2 (salt inducible kinase 2)
- Ppard (peroxisome proliferator activator receptor delta)
- Dgkd (diacylglycerol kinase, delta)
- Iqgap2 (IQ motif containing GTPase activating protein 2)

microRNA: mmu-miR-7091-3p
